Organism: Danio rerio
Source: Alliance of Genome Resources disease annotations
Evidence codes: IEA electronic annotation

Associated genes (3):
- slc22a21 (solute carrier family 22 member 21): implicated via orthology, IEA based on SLC22A5 (Hsa), Slc22a5 (Mmu)
- slc22a4 (solute carrier family 22 member 4): implicated via orthology, IEA based on Slc22a5 (Mmu)
- slc22a5 (solute carrier family 22 member 5): implicated via orthology, IEA based on SLC22A5 (Hsa), Slc22a5 (Mmu)

Disease: systemic primary carnitine deficiency disease
An amino acid metabolic disorder that involves defective proteins called carnitine transporters, which bring carnitine into cells and prevent its escape from the body preventing the body cannot utilize fats for energy.
Identifier: DOID:14365
Synonyms: carnitine transporter deficiency; carnitine transporter, plasma-membrane, deficiency of; Carnitine uptake defect; Carnitine Uptake Deficiency; CDSP; CUD
Parent terms: is a cardiomyopathy; is a muscular disease; is a Hyperammonemia; is a amino acid metabolic disorder
